Organism: Candida dubliniensis CD36
Source: Gene Ontology annotations
Aspect: molecular function
Evidence codes: IEA electronic annotation

Genes annotated directly (1):
- PFK2 (6-phosphofructokinase subunit beta): enables, IEA

GO term: fructose-6-phosphate binding
Binding to fructose 6-phosphate.
Identifier: GO:0070095
Synonyms: fructose 6-phosphate binding
Parent terms: is a anion binding; is a carbohydrate derivative binding
